positive regulation of translation in response to endoplasmic reticulum stress (GO:0036493)
Homo sapiens, miEAA, GO Annotations indirect mature

microRNAs (177):
hsa-let-7c-3p, hsa-miR-1-3p, hsa-miR-106a-3p, hsa-miR-1185-5p, hsa-miR-1224-5p, hsa-miR-1227-3p, hsa-miR-122b-5p, hsa-miR-124-3p, hsa-miR-1257, hsa-miR-1260b, hsa-miR-1277-5p, hsa-miR-128-3p, hsa-miR-129-5p, hsa-miR-1297, hsa-miR-1304-5p, hsa-miR-130b-5p, hsa-miR-142-3p, hsa-miR-1468-3p, hsa-miR-146a-3p, hsa-miR-15a-5p, hsa-miR-15b-5p, hsa-miR-16-5p, hsa-miR-181a-5p, hsa-miR-181b-5p, hsa-miR-181c-5p,
hsa-miR-181d-5p, hsa-miR-190a-3p, hsa-miR-1915-3p, hsa-miR-192-5p, hsa-miR-195-5p, hsa-miR-199a-5p, hsa-miR-199b-5p, hsa-miR-19a-3p, hsa-miR-19b-3p, hsa-miR-202-5p, hsa-miR-21-5p, hsa-miR-215-5p, hsa-miR-216b-3p, hsa-miR-218-5p, hsa-miR-25-3p, hsa-miR-26a-5p, hsa-miR-26b-3p, hsa-miR-26b-5p, hsa-miR-301a-5p, hsa-miR-301b-5p, hsa-miR-3065-5p, hsa-miR-3115, hsa-miR-3126-5p, hsa-miR-3150b-3p, hsa-miR-3163,
hsa-miR-3189-5p, hsa-miR-3191-5p, hsa-miR-32-5p, hsa-miR-320a-3p, hsa-miR-337-3p, hsa-miR-337-5p, hsa-miR-342-3p, hsa-miR-34a-5p, hsa-miR-3605-5p, hsa-miR-3617-5p, hsa-miR-363-3p, hsa-miR-367-3p, hsa-miR-3679-5p, hsa-miR-3915, hsa-miR-3921, hsa-miR-410-3p, hsa-miR-421, hsa-miR-424-5p, hsa-miR-4262, hsa-miR-4272, hsa-miR-4282, hsa-miR-4304, hsa-miR-4325, hsa-miR-433-5p, hsa-miR-4427,
hsa-miR-4436a, hsa-miR-4440, hsa-miR-4465, hsa-miR-4467, hsa-miR-4496, hsa-miR-4512, hsa-miR-452-3p, hsa-miR-4524a-5p, hsa-miR-4524b-5p, hsa-miR-455-3p, hsa-miR-455-5p, hsa-miR-4653-5p, hsa-miR-4659a-3p, hsa-miR-4659b-3p, hsa-miR-4680-3p, hsa-miR-4689, hsa-miR-4700-3p, hsa-miR-4716-3p, hsa-miR-4723-5p, hsa-miR-4742-3p, hsa-miR-4758-3p, hsa-miR-4784, hsa-miR-4797-5p, hsa-miR-495-3p, hsa-miR-496,
hsa-miR-497-5p, hsa-miR-4999-3p, hsa-miR-5000-3p, hsa-miR-5011-5p, hsa-miR-503-5p, hsa-miR-505-3p, hsa-miR-505-5p, hsa-miR-5187-3p, hsa-miR-520c-3p, hsa-miR-543, hsa-miR-545-3p, hsa-miR-548a-3p, hsa-miR-548ar-3p, hsa-miR-548at-5p, hsa-miR-548az-3p, hsa-miR-548e-3p, hsa-miR-548f-3p, hsa-miR-548l, hsa-miR-548n, hsa-miR-548p, hsa-miR-548v, hsa-miR-5571-5p, hsa-miR-5582-3p, hsa-miR-5585-5p, hsa-miR-5680,
hsa-miR-5683, hsa-miR-5688, hsa-miR-5692b, hsa-miR-5692c, hsa-miR-5698, hsa-miR-5699-5p, hsa-miR-574-5p, hsa-miR-596, hsa-miR-615-3p, hsa-miR-624-3p, hsa-miR-629-3p, hsa-miR-641, hsa-miR-646, hsa-miR-648, hsa-miR-6504-3p, hsa-miR-6508-5p, hsa-miR-651-5p, hsa-miR-6513-3p, hsa-miR-653-3p, hsa-miR-6764-5p, hsa-miR-6765-3p, hsa-miR-6770-3p, hsa-miR-6776-3p, hsa-miR-6794-5p, hsa-miR-6798-5p,
hsa-miR-6825-5p, hsa-miR-6827-5p, hsa-miR-6838-5p, hsa-miR-6858-5p, hsa-miR-6867-5p, hsa-miR-6870-5p, hsa-miR-6873-5p, hsa-miR-6875-3p, hsa-miR-6875-5p, hsa-miR-7106-5p, hsa-miR-7109-5p, hsa-miR-7111-5p, hsa-miR-7159-5p, hsa-miR-744-5p, hsa-miR-765, hsa-miR-7703, hsa-miR-7844-5p, hsa-miR-7845-5p, hsa-miR-8066, hsa-miR-8067, hsa-miR-877-3p, hsa-miR-92a-3p, hsa-miR-92b-3p, hsa-miR-942-5p, hsa-miR-95-5p,
hsa-miR-96-5p, hsa-miR-99a-5p
